# GO0040019 positive regulation of embryonic development

Organism: Homo sapiens
Source: miEAA, miRWalk GO mature

microRNAs (12):
hsa-let-7b-5p, hsa-miR-16-5p, hsa-miR-181a-5p, hsa-miR-21-5p, hsa-miR-221-3p, hsa-miR-26b-5p, hsa-miR-30c-5p, hsa-miR-335-5p, hsa-miR-340-5p, hsa-miR-423-5p, hsa-miR-615-3p, hsa-miR-98-5p
